Organism: Homo sapiens
Source: miEAA, miRTarBase mature

microRNAs (25):
- hsa-miR-6751-3p
- hsa-miR-4313
- hsa-miR-1225-3p
- hsa-miR-497-3p
- hsa-miR-26a-5p
- hsa-miR-15b-5p
- hsa-miR-6792-5p
- hsa-miR-4678
- hsa-miR-320c
- hsa-miR-195-5p
- hsa-miR-1233-3p
- hsa-miR-16-5p
- hsa-miR-331-5p
- hsa-miR-26b-5p
- hsa-miR-4319
- hsa-miR-125a-3p
- hsa-miR-1199-5p
- hsa-miR-125a-5p
- hsa-miR-3943
- hsa-miR-574-3p
- hsa-miR-4503
- hsa-miR-1324
- hsa-miR-125b-5p
- hsa-miR-15a-5p
- hsa-miR-6847-3p

microRNA set: IRF4
